# HS2ST1

Organism: Homo sapiens
Source: Enrichr library BioPlex 2017
Set type: proteins that physically interact with the named protein or belong to its complex
Resource: http://bioplex.hms.harvard.edu/

Genes (14):
USP9Y MTCL3 CKAP4 LOC100507680 SLC7A1 PEX19 DIAPH3 DYM APP TBC1D23 P2RX2 ATP12A NMNAT3 UXS1
